Organism: Homo sapiens
Source: Enrichr library Rummagene kinases
Set type: gene sets mined from supplementary tables of open-access papers
Resource: https://rummagene.com/

Genes (37):
ICA1, GALNT17, CDK1, ACTB, NFE2L3, RIMS1, ZNF488, ATP5PD, TLL2, CBX3, NPVF, MME, RGS4, CISD1, RADIL, PLA2G4A, CREB5, TBC1D2, RASEF, MRPL58, AMPH, CRX, SULT2A1, SH3BGRL2, DHDH,
PTK2B, MRPL9, RYR1, SLC9A9, PCDH15, FERD3L, IPMK, P2RY14, ELOVL4, ELMO1, FKBP8, GADD45G

Gene list: PMC4028079-12864 2013 7037 MOESM4 ESM.xlsx-Additional file-GWL-GWAS-GWE EC 3 MASTL
Study: PMC4028079
